# ASCC1

Organism: Homo sapiens
Source: miEAA, miRTarBase mature

microRNAs (29):
- hsa-miR-329-3p
- hsa-miR-16-5p
- hsa-miR-944
- hsa-miR-603
- hsa-miR-8485
- hsa-miR-335-5p
- hsa-miR-4524a-5p
- hsa-miR-503-5p
- hsa-miR-646
- hsa-miR-497-5p
- hsa-miR-451b
- hsa-miR-6776-3p
- hsa-miR-543
- hsa-miR-6840-3p
- hsa-miR-362-3p
- hsa-miR-3941
- hsa-miR-548n
- hsa-miR-548k
- hsa-miR-224-5p
- hsa-miR-424-5p
- hsa-miR-1287-3p
- hsa-miR-6838-5p
- hsa-miR-15b-5p
- hsa-miR-4524b-5p
- hsa-miR-548av-5p
- hsa-miR-8054
- hsa-miR-500b-3p
- hsa-miR-15a-5p
- hsa-miR-195-5p
